Organism: Caenorhabditis elegans
Source: Alliance of Genome Resources disease annotations
Further genes annotated only to more specific terms: 2060
Evidence codes: IEA electronic annotation

Associated genes (133):
- rheb-1 (GTP-binding protein Rheb homolog 1): implicated via orthology, IEA based on Rheb (Dme)
- mua-6 (Intermediate filament protein ifa-2): implicated via orthology, IEA based on LMNA (Hsa)
- sulp-8 (STAS domain-containing protein): marker via orthology, IEA based on Slc26a4 (Rno)
- asp-17 (Aspartic protease 17): marker via orthology, IEA based on Ren (Rno)
- gpx-3 (Glutathione peroxidase 3): marker via orthology, IEA based on GPX3 (Hsa)
- srp-6 (Serpin domain-containing protein): marker via orthology, IEA based on Agt (Rno)
- scav-2 (SCAVenger receptor (CD36 family) related): implicated via orthology, IEA based on CD36 (Hsa)
- pod-2 (acetyl-CoA carboxylase;biotin carboxylase): marker via orthology, IEA based on Acaca (Rno)
- ntc-1 (Nematocin): marker via orthology, IEA based on Oxt (Rno)
- sbp-1 (Processed sterol regulatory element binding protein sbp-1): marker via orthology, IEA based on Srebf1 (Rno) | implicated via orthology, IEA based on SREBF1 (Hsa)
- dys-1 (Dystrophin;Dystrophin-1): marker via orthology, IEA based on Dmd (Rno)
- C45B2.6 (phospholipase A2): marker via orthology, IEA based on Pla2g6 (Rno)
- cyp-44A1 (putative cytochrome P450 CYP44): implicated via orthology, IEA based on Cyp27b1 (Rno)
- mml-1 (BHLH domain-containing protein;Protein WBSCR14 homolog): marker via orthology, IEA based on Mlxipl (Rno)
- nhr-69 (Nuclear hormone receptor family member nhr-69): implicated via orthology, IEA based on HNF4A (Hsa)
- clpr-1 (Calpain catalytic domain-containing protein): implicated via orthology, IEA based on CAPN10 (Hsa)
- asp-15 (Peptidase A1 domain-containing protein): marker via orthology, IEA based on Ren (Rno)
- scav-5 (SCAVenger receptor (CD36 family) related): implicated via orthology, IEA based on CD36 (Hsa), Cd36 (Rno)
- clpr-3 (Calpain catalytic domain-containing protein): implicated via orthology, IEA based on CAPN10 (Hsa)
- C15C8.4 (Alpha-2-macroglobulin RAP C-terminal domain-containing protein): implicated via orthology, IEA based on LRPAP1 (Hsa)
- chk-2 (Serine/threonine-protein kinase chk-2): marker via orthology, IEA based on Chek2 (Rno)
- clec-83 (C-type lectin domain-containing protein): implicated via orthology, IEA based on Reg1a (Rno)
- klo-1 (Glycoside hydrolase family 1 protein): marker via orthology, IEA based on Kl (Rno)
- hmgr-1 (3-hydroxy-3-methylglutaryl coenzyme A reductase): marker via orthology, IEA based on Hmgcr (Rno) | implicated via orthology, IEA based on Hmgcr (Rno)
- fat-7 (Delta(9)-fatty-acid desaturase fat-7): marker via orthology, IEA based on Scd (Rno)
- nhr-49 (NR LBD domain-containing protein;Nuclear hormone receptor family member nhr-49): implicated via orthology, IEA based on HNF4A (Hsa)
- clec-150 (C-type lectin domain-containing protein): implicated via orthology, IEA based on Reg1a (Rno)
- npr-11 (Putative neuropeptide Y receptor 11): marker via orthology, IEA based on Npy1r (Rno)
- gst-23 (Glutathione S-transferase): implicated via orthology, IEA based on GSTM1 (Hsa)
- ltah-1.2 (Peptidase M1 leukotriene A4 hydrolase/aminopeptidase C-terminal domain-containing protein): marker via orthology, IEA based on LTA4H (Hsa)
- gpx-4 (Glutathione peroxidase): marker via orthology, IEA based on GPX3 (Hsa)
- osm-9 (Ion transport domain-containing protein): implicated via orthology, IEA based on TRPV4 (Hsa)
- pck-1 (Phosphoenolpyruvate carboxykinase): marker via orthology, IEA based on Pck1 (Rno)
- npr-12 (G-protein coupled receptors family 1 profile domain-containing protein): marker via orthology, IEA based on Npy1r (Rno)
- gcst-1 (Aminomethyltransferase): implicated via orthology, IEA based on Amt (Rno)
- asp-7 (Peptidase A1 domain-containing protein): marker via orthology, IEA based on Ren (Rno)
- gst-10 (Glutathione S-transferase P 10;glutathione transferase): implicated via orthology, IEA based on GSTM1 (Hsa)
- alh-6 (Aldehyde dehydrogenase domain-containing protein;L-glutamate gamma-semialdehyde dehydrogenase): implicated via orthology, IEA based on PUT2 (Sce)
- C53D5.5 (Gamma-glutamyltranspeptidase 1): implicated via orthology, IEA based on GGT1 (Hsa) | marker via orthology, IEA based on GGT1 (Hsa)
- pyk-1 (Pyruvate kinase): implicated via orthology, IEA based on Pyk (Dme)
- ipla-3 (Phospholipase A(2);phospholipase A2): marker via orthology, IEA based on Pla2g6 (Rno)
- ifa-1 (Intermediate filament protein A;Intermediate filament protein ifa-1): implicated via orthology, IEA based on LMNA (Hsa)
- ftt-2 (14-3-3 domain-containing protein;14-3-3-like protein 2): marker via orthology, IEA based on Ywhaz (Rno)
- ifa-3 (Intermediate filament protein ifa-3): implicated via orthology, IEA based on LMNA (Hsa)
- ace-2 (Carboxylic ester hydrolase): marker via orthology, IEA based on BCHE (Hsa)
- pfk-1.1 (ATP-dependent 6-phosphofructokinase 1): implicated via orthology, IEA based on Pfk (Dme)
- sex-1 (Steroid hormone receptor family member cnr14): implicated via orthology, IEA based on PPARG (Hsa), Pparg (Rno)
- T28F3.5 (acetyl-CoA carboxylase): marker via orthology, IEA based on Acaca (Rno)
- poml-2 (Arylesterase): marker via orthology, IEA based on PON1 (Hsa)
- nhr-274 (NR LBD domain-containing protein): marker via orthology, IEA based on Nr1h3 (Rno)
- acdh-12 (Very long-chain specific acyl-CoA dehydrogenase, mitochondrial): implicated via orthology, IEA based on Acadvl (Rno)
- fasn-1 (Fatty acid synthase): marker via orthology, IEA based on Fasn (Rno)
- lbp-6 (Fatty acid-binding protein homolog 6): marker via orthology, IEA based on FABP4 (Hsa)
- abt-2 (ABC transporter domain-containing protein): implicated via orthology, IEA based on ABCA1 (Hsa)
- zfp-2 (Zinc finger protein zfp-2): implicated via orthology, IEA based on Zbtb16 (Rno)
- C45B11.6 (Epoxide hydrolase): implicated via orthology, IEA based on EPHX1 (Hsa)
- poml-3 (SMP-30/Gluconolactonase/LRE-like region domain-containing protein): marker via orthology, IEA based on PON1 (Hsa)
- abts-4 (Anion exchange protein): marker via orthology, IEA based on Slc4a1 (Rno), Slc4a2 (Rno)
- scav-6 (SCAVenger receptor (CD36 family) related): implicated via orthology, IEA based on CD36 (Hsa), Cd36 (Rno)
- lbp-8 (Fatty acid-binding protein homolog 8): marker via orthology, IEA based on FABP4 (Hsa)
- gpx-5 (Glutathione peroxidase): marker via orthology, IEA based on GPX3 (Hsa)
- glb-34 (Globin domain-containing protein): implicated via orthology, IEA based on HBB (Hsa)
- scav-1 (SCAVenger receptor (CD36 family) related): implicated via orthology, IEA based on CD36 (Hsa), Cd36 (Rno)
- ifb-2 (Intermediate filament protein ifb-2): implicated via orthology, IEA based on LMNA (Hsa)
- pat-2 (Integrin alpha pat-2): marker via orthology, IEA based on ITGAV (Hsa)
- hsp-1 (Heat shock protein hsp-1): marker via orthology, IEA based on Hspa8 (Rno)
- png-1 (Peptide-N(4)-(N-acetyl-beta-glucosaminyl)asparagine amidase): implicated via orthology, IEA based on Ngly1 (Rno)
- anmt-1 (Nicotinamide N-methyltransferase): marker via orthology, IEA based on Nnmt (Rno)
- pck-2 (Phosphoenolpyruvate carboxykinase): marker via orthology, IEA based on Pck1 (Rno)
- ptp-2 (Tyrosine-protein phosphatase non-receptor type ptp-2): implicated via orthology, IEA based on Ptpn11 (Mmu)
- W01C8.5 (DM13 domain-containing protein): marker via orthology, IEA based on THBD (Hsa)
- mboa-1 (O-acyltransferase): implicated via orthology, IEA based on SOAT2 (Hsa)
- paf-2 (Platelet-activating factor acetylhydrolase homolog 2): marker via orthology, IEA based on Pla2g7 (Rno)
- ace-1 (Acetylcholinesterase 1): marker via orthology, IEA based on BCHE (Hsa)
- poml-4 (Arylesterase): marker via orthology, IEA based on PON1 (Hsa)
- asp-4 (Aspartic protease 4): marker via orthology, IEA based on Ren (Rno)
- pyk-2 (Pyruvate kinase): implicated via orthology, IEA based on Pyk (Dme)
- clpr-4 (Calpain catalytic domain-containing protein): implicated via orthology, IEA based on CAPN10 (Hsa)
- H14N18.4 (Gamma-glutamyltranspeptidase 1): marker via orthology, IEA based on GGT1 (Hsa) | implicated via orthology, IEA based on GGT1 (Hsa)
- klo-2 (Glycoside hydrolase family 1 protein): marker via orthology, IEA based on Kl (Rno)
- sir-2.1 (NAD-dependent protein deacetylase sir-2.1): implicated via orthology, IEA based on Sirt1 (Rno)
- ipla-2 (Intracellular phospholipase A2): marker via orthology, IEA based on Pla2g6 (Rno)
- ocr-4 (Ion transport domain-containing protein): implicated via orthology, IEA based on TRPV4 (Hsa)
- ldh-1 (L-lactate dehydrogenase): implicated via orthology, IEA based on Ldh (Dme)
- ifc-1 (Intermediate filament protein ifc-1): implicated via orthology, IEA based on LMNA (Hsa)
- sulp-7 (SLC26A/SulP transporter domain-containing protein;STAS domain-containing protein): marker via orthology, IEA based on Slc26a4 (Rno)
- mtm-9 (Myotubularin-related protein 9): implicated via orthology, IEA based on MTMR9 (Hsa)
- srp-8 (Serpin domain-containing protein): marker via orthology, IEA based on Agt (Rno) | implicated via orthology, IEA based on SERPINA12 (Hsa)
- cpi-1 (Cystatin cpi-1): marker via orthology, IEA based on CST3 (Hsa)
- aldo-2 (Fructose-bisphosphate aldolase 2): marker via orthology, IEA based on Aldoa (Rno)
- scav-3 (Sensory neuron membrane protein 2): implicated via orthology, IEA based on CD36 (Hsa), Cd36 (Rno)
- glb-14 (Globin domain-containing protein): implicated via orthology, IEA based on HBB (Hsa)
- paf-1 (1-alkyl-2-acetylglycerophosphocholine esterase): marker via orthology, IEA based on Pla2g7 (Rno)
- scav-4 (SCAVenger receptor (CD36 family) related): implicated via orthology, IEA based on CD36 (Hsa), Cd36 (Rno)
- srp-7 (Serpin domain-containing protein): marker via orthology, IEA based on Agt (Rno)
- nhr-35 (Nuclear hormone receptor family member nhr-35): implicated via orthology, IEA based on HNF4A (Hsa)
- pdha-1 (Pyruvate dehydrogenase E1 component subunit alpha;putative pyruvate dehydrogenase E1 component subunit alpha, mitochondrial): implicated via orthology, IEA based on Pdha1 (Dme)
- fat-5 (Delta(9)-fatty-acid desaturase fat-5): marker via orthology, IEA based on Scd (Rno)
- snf-9 (Sodium-dependent nutrient amino acid transporter 1): marker via orthology, IEA based on Slc6a14 (Rno)
- cat-4 (GTP cyclohydrolase 1): implicated via orthology, IEA based on Gch1 (Rno)
- dld-1 (Dihydrolipoyl dehydrogenase, mitochondrial): implicated via orthology, IEA based on LPD1 (Sce)
- swsn-1 (SANT domain-containing protein;SWI/SNF complex subunit SMARCC2;SWIRM-assoc_1 domain-containing protein): marker via orthology, IEA based on SMARCC1 (Hsa)
- Y7A9A.1 (Gamma-glutamyltranspeptidase 1): implicated via orthology, IEA based on GGT1 (Hsa) | marker via orthology, IEA based on GGT1 (Hsa)
- daf-2 (Insulin-like receptor subunit beta;Protein kinase domain-containing protein;receptor protein-tyrosine kinase): marker via orthology, IEA based on Igf1r (Rno)
- daf-18 (Phosphatidylinositol 3,4,5-trisphosphate 3-phosphatase and dual-specificity protein phosphatase daf-18): implicated via orthology, IEA based on Pten (Dme)
- mec-6 (Mechanosensory abnormality protein 6): marker via orthology, IEA based on PON1 (Hsa)
- par-5 (14-3-3 domain-containing protein;14-3-3-like protein 1): marker via orthology, IEA based on Ywhaz (Rno)
- F32H2.6 (Beta-ketoacyl synthase-like N-terminal domain-containing protein): marker via orthology, IEA based on Fasn (Rno)
- anmt-3 (Nicotinamide N-methyltransferase-like): marker via orthology, IEA based on Nnmt (Rno)
- zoo-1 (Tight junction protein ZO-1): implicated via orthology, IEA based on TJP2 (Hsa)
- T05E7.1 (BAAT_C domain-containing protein): implicated via orthology, IEA based on BAAT (Hsa)
- pdi-3 (Protein disulfide-isomerase): marker via orthology, IEA based on Pdia3 (Rno)
- lmn-1 (Lamin-1): implicated via orthology, IEA based on LMNA (Hsa)
- lbp-5 (Fatty acid-binding protein homolog 5): marker via orthology, IEA based on FABP4 (Hsa)
- cpi-2 (Cystatin cpi-2): marker via orthology, IEA based on CST3 (Hsa)
- gspd-1 (Glucose-6-phosphate 1-dehydrogenase): marker via orthology, IEA based on G6pd (Rno)
- T03D8.6 (Gamma-glutamyltransferase;Gamma-glutamyltranspeptidase 1): implicated via orthology, IEA based on GGT1 (Hsa) | marker via orthology, IEA based on GGT1 (Hsa)
- aldo-1 (Fructose-bisphosphate aldolase 1): marker via orthology, IEA based on Aldoa (Rno)
- lbp-7 (Fatty acid-binding protein homolog 7): marker via orthology, IEA based on FABP4 (Hsa)
- nhr-64 (Nuclear hormone receptor family member nhr-64): implicated via orthology, IEA based on HNF4A (Hsa)
- W01A11.1 (Epoxide hydrolase;Microsomal epoxide hydrolase): implicated via orthology, IEA based on EPHX1 (Hsa)
- ltah-1.1 (Aminopeptidase ltah-1.1): marker via orthology, IEA based on LTA4H (Hsa)
- anmt-2 (Nicotinamide N-methyltransferase): marker via orthology, IEA based on Nnmt (Rno)
- gsa-1 (Guanine nucleotide-binding protein G(s) subunit alpha): implicated via orthology, IEA based on GNAS (Hsa)
- srp-2 (Serpin domain-containing protein): implicated via orthology, IEA based on Serpine1 (Rno) | marker via orthology, IEA based on Agt (Rno)
- hda-2 (Putative histone deacetylase 2): marker via orthology, IEA based on Hdac3 (Rno)
- K08B4.7 (Cystatin): marker via orthology, IEA based on CST3 (Hsa)
- lbp-9 (Cytosolic fatty-acid binding proteins domain-containing protein;Fatty acid-binding protein homolog 9): marker via orthology, IEA based on FABP4 (Hsa)
- fat-6 (Delta(9)-fatty-acid desaturase fat-6): marker via orthology, IEA based on Scd (Rno)
- Y38H6C.8 (C-type lectin domain-containing protein): implicated via orthology, IEA based on Reg1a (Rno)
- chkr-2 (non-specific serine/threonine protein kinase): marker via orthology, IEA based on Chek2 (Rno)
- ZK563.2 (Sodium-dependent phosphate transport protein 2B): marker via orthology, IEA based on Slc34a1 (Rno)
- nhr-114 (Nuclear hormone receptor 114): marker via orthology, IEA based on Nr1h3 (Rno)

Disease: disease of metabolism
A disease that involves errors in metabolic processes of building or degradation of molecules.
Identifier: DOID:0014667
Synonyms: metabolic disease; metabolic diseases; thesaurismoses; thesaurismosis
Parent terms: is a Nutritional and Metabolic Diseases
Child terms with annotated genes: mineral metabolism disease (192); acquired metabolic disease (783); phosphorus metabolism disease (17); lipid metabolism disorder (495); inherited metabolic disorder (1721); Proteostasis Deficiencies (356); Metabolic Bone Diseases (105); Metabolic Skin Diseases (27); Malabsorption Syndromes (45); Water-Electrolyte Imbalance (19); Metabolic Brain Diseases (280); Metabolic Syndrome (22); Acid-Base Imbalance (55); DNA Repair-Deficiency Disorders (79)
